pseudopodium retraction
Mus musculus, Gene Ontology annotations

The myosin-based contraction and retraction of a pseudopodium.

Identifier: GO:0031270
Parent terms: is a cellular component disassembly; is a pseudopodium organization
Aspect: biological process
Evidence codes: IMP mutant phenotype

Genes annotated directly (1):
- Septin7 (septin 7): acts upstream of or within, IMP (occurs in helper T cell) PMID:22232702
